# adult post-embryonic ventral posterior Ilp7 (female) neuron

Organism: Drosophila melanogaster
Source: Alliance of Genome Resources curated wild-type expression

Female-specific adult Ilp7 neuron. There are 3 to 4 of these neurons, in a ventral cluster of the abdominal neuromere with the dMP2 Ilp7 neurons. It is a glutamatergic motor neuron that fasciculates with the abdominal nerve trunk and innervates the oviduct muscle. These cells are generated by post-embryonic neurogenesis in the late third instar larva.

Genes expressed here (3):
- Abd-B (Abdominal B): (adult stage, immunohistochemistry) PMID:23981656
- fru (fruitless): (adult stage, in situ reporter) PMID:24991958
- Ilp7 (Insulin-like peptide 7): (adult stage, in situ reporter) PMID:23981656; (adult stage, immunohistochemistry) PMID:23981656

Identifier: FBbt:00110664
Synonyms: female-specific ventral Ilp7 neuron
Parent terms: is a fruitless expressing neuron; is a adult ventral posterior Ilp7 neuron; is a female-specific neuron; is a secondary motor neuron; is a adult glutamatergic neuron; is a adult posterior abdominal ganglion neuron
